9p23p22.2 microdeletion syndrome
Homo sapiens, Orphanet rare diseases and associated genes

Identifier: ORPHA:714413
Parent terms: is a Developmental delay-macrocephaly-corpus callosum dysgenesis-intellectual disability syndrome; is a Partial deletion of the short arm of chromosome 9 syndrome

Associated genes (1):
- NFIB (nuclear factor I B): role in the phenotype, PMID:36756855
